Organism: Rattus norvegicus
Source: Gene Ontology annotations
Aspect: biological process
Evidence codes: IDA direct assay; IEA electronic annotation; IMP mutant phenotype; ISO sequence orthology; ISS sequence or structural similarity

Genes annotated directly (14):
- Kcnn4 (potassium calcium-activated channel subfamily N member 4): involved in, IMP PMID:23212096
- Flna (filamin A): involved in, IEA; ISO
- Kcnc2 (potassium voltage-gated channel subfamily C member 2): involved in, IDA PMID:1879548
- Oprk1 (opioid receptor, kappa 1): involved in, IDA PMID:12815037
- Amigo1 (adhesion molecule with Ig like domain 1): involved in, ISS; IEA; ISO
- Rgs7 (regulator of G-protein signaling 7): involved in, IDA PMID:10092682
- Edn3 (endothelin 3): acts upstream of or within, ISO
- Kcne5 (potassium voltage-gated channel subfamily E regulatory subunit 5): involved in, IEA; ISO
- Dpp6 (dipeptidyl peptidase like 6): acts upstream of or within, ISO
- Ager (advanced glycosylation end product-specific receptor): involved in, IMP PMID:23212096
- Kcne1 (potassium voltage-gated channel subfamily E regulatory subunit 1): involved in, IDA PMID:7957868; ISO
- Kcnc1 (potassium voltage-gated channel subfamily C member 1): involved in, IDA PMID:8436968
- Kcnj2 (potassium inwardly-rectifying channel, subfamily J, member 2): involved in, IMP PMID:22426100
- Kcnmb1 (potassium calcium-activated channel subfamily M regulatory beta subunit 1): involved in, IDA PMID:23455312

Genes annotated directly: involved in, ISO (6):
Akap6, Akap7, Atp1b1, Fhl1, Kcnh2, Kcnq1

Further genes annotated to more specific terms (12):
Ank2, Ano6, Atp1b2, Atp1b3, Kcnip2, Mir21, Nppa, Rapgef3, Stk39, Wnk1, Wnk3, Wnk4

GO term: positive regulation of potassium ion transmembrane transport
Any process that activates or increases the frequency, rate or extent of potassium ion transmembrane transport.
Identifier: GO:1901381
Synonyms: positive regulation of potassium ion membrane transport; up regulation of potassium ion transmembrane transport; up-regulation of potassium ion transmembrane transport; upregulation of potassium ion transmembrane transport
Parent terms: is a positive regulation of potassium ion transport; is a regulation of potassium ion transmembrane transport; is a positive regulation of cation transmembrane transport
Regulates: positively regulates potassium ion transmembrane transport
Child terms with annotated genes: positive regulation of potassium ion import across plasma membrane (9); positive regulation of potassium ion export across plasma membrane (4)
